# interkinetic nuclear migration (GO:0022027)

Organism: Mus musculus
Source: miEAA, GO Annotations indirect mature

microRNAs (55):
mmu-miR-195a-5p, mmu-miR-497a-5p, mmu-let-7b-5p, mmu-miR-466m-3p, mmu-miR-697, mmu-miR-1906, mmu-miR-599, mmu-miR-466o-3p, mmu-miR-18b-5p, mmu-miR-1894-5p, mmu-miR-342-3p, mmu-miR-294-5p, mmu-miR-322-5p, mmu-miR-362-3p, mmu-miR-295-5p, mmu-miR-291a-3p, mmu-miR-9-5p, mmu-miR-466l-5p, mmu-miR-377-3p, mmu-miR-1928, mmu-miR-466i-5p, mmu-miR-3969, mmu-miR-324-3p, mmu-miR-301b-3p, mmu-miR-653-5p,
mmu-miR-16-5p, mmu-miR-1192, mmu-miR-19b-3p, mmu-miR-3473c, mmu-miR-7b-5p, mmu-miR-692, mmu-miR-758-3p, mmu-miR-10b-5p, mmu-miR-466f-3p, mmu-miR-18a-5p, mmu-miR-340-5p, mmu-miR-221-3p, mmu-miR-10a-5p, mmu-miR-24-3p, mmu-miR-3067-5p, mmu-miR-329-3p, mmu-miR-7a-5p, mmu-miR-15b-5p, mmu-miR-1907, mmu-miR-223-3p, mmu-miR-222-3p, mmu-miR-15a-5p, mmu-miR-181a-5p, mmu-miR-503-5p, mmu-miR-466k,
mmu-miR-384-3p, mmu-miR-466d-5p, mmu-miR-1970, mmu-miR-495-3p, mmu-miR-466i-3p
